Organism: Drosophila melanogaster
Source: Alliance of Genome Resources disease annotations
Evidence codes: IEA electronic annotation

Associated genes (1):
- Cdk8 (Cyclin-dependent kinase 8): implicated, CEA (Cdk8<K185>) PMID:32330417; CEA (P{TRiP.HMS05476}unspecified) PMID:32330417; CEA (P{TRiP.GL00231}unspecified) PMID:32330417 | implicated via orthology, IEA based on CDK19 (Hsa)

Disease: developmental and epileptic encephalopathy 87
A developmental and epileptic encephalopathy characterized by global developmental delay, severely impaired motor and cognitive development, hypotonia, and onset of frequent refractory seizures or infantile spasms between 6 and 15 months of age that has material basis in heterozygous mutation in the CDK19 gene on chromosome 6q21.
Identifier: DOID:0112221
Synonyms: DEE87; early infantile epileptic encephalopathy 87; EIEE87
Parent terms: is a early infantile epileptic encephalopathy; is a autosomal dominant disease; is a developmental and epileptic encephalopathy
